CTD Gene-Chemical Interactions
Organism: Homo sapiens
Source: Harmonizome
Chemical-gene interactions curated from literature

## 2-toluidine
Genes: MPO

## Cholinesterase Reactivators
A drug used to reverse the inactivation of cholinesterase caused by organophosphates or sulfonates. (Chemical Entities of Biological Interest Ontology, CHEBI_50241)
Genes: ACHE, BCHE

## bambuterol
Genes: ACHE, BCHE

## NCX 6560
Genes: NOS2, NOS3, TNF

## purpurogallin
A cyclic ketone that is 5H-benzocycloheptene bearing an oxo group at position 5 and hydroxy groups at positions 2, 3, 4 and 6. (Chemical Entities of Biological Interest Ontology, CHEBI_8647)
Genes: CYP2E1

## pinitol
A cyclitol ether formed by etherification of the 3-hydroxy group of chiro-inositol. It is plant metabolite isolated from the leaves of Sutherlandia frutescens. (Chemical Entities of Biological Interest Ontology, CHEBI_37208)
Genes: CAT, IL1B, IL6, RELA, TNF

## HMR 1098
Genes: UGT1A1, UGT1A9

## hydroxymethyltolbutamide
Genes: CYP2C9

## lomerizine
Genes: HTR2A

## cyclosporin H
Genes: ACP5, NR3C1, TNFSF11

## 2-nitrobenzaldehyde
Benzaldehyde substituted at the ortho-position with a nitro group. (Chemical Entities of Biological Interest Ontology, CHEBI_66927)
Genes: AKR7A2

## Electrolytes
Genes: CFTR

## carebastine
Genes: SLC22A5

## pretilachlor
An anilide that has formula C17H26ClNO2. (Chemical Entities of Biological Interest Ontology, CHEBI_34931)
Genes: NR1I2

## dichlobanil
Genes: CYP2A6, IL6, POR

## aristolactam I
Genes: NQO1

## Antioxidants
A substance that opposes oxidation or inhibits reactions brought about by dioxygen or peroxides. In European countries, E-numbers for permitted antioxidant food additives are from E 300 to E 324. (Chemical Entities of Biological Interest Ontology, CHEBI_22586)
Genes: AQP4, BNIP3, CAT, TNF

## valrubicin
Genes: ABCB11

## adefovir
Genes: ABCB4, ABCC4, CYP2C9, MMUT, SLC22A6

## Dianisidine
Genes: AR

## 5-S-glutathionyldopamine
Genes: GSTA1, GSTA2, GSTM1, GSTP1

## sarpogrelate
Genes: ADRA1A, ADRA1B, ADRA1D

## trantinterol
Genes: CYP1A2, CYP2C9

## 7-ethoxycoumarin
A member of the class of coumarins that is umbelliferone in which the hydroxy group at position 7 is replaced by an ethoxy group. (Chemical Entities of Biological Interest Ontology, CHEBI_28184)
Genes: CYP2E1

## GW2974
Genes: MAPK1, MAPK3

## defibrotide
Genes: CTSD, SELP

## ethylenimine quinone
Genes: CDKN1A

## Dynorphins
Genes: CRH, OPRK1, OPRM1

## Sulfisoxazole
A sulfonamide antibacterial with an oxazole substituent. It has antibiotic activity against a wide range of gram-negative and gram-positive organisms. (Chemical Entities of Biological Interest Ontology, CHEBI_102484)
Genes: CYP3A4

## piperophos
A N-acylpiperidine that has formula C14H28NO3PS2. (Chemical Entities of Biological Interest Ontology, CHEBI_81940)
Genes: AR, NR1I2, STAR

